HOOK3 (Homo sapiens): relations recorded in curated interaction databases

HOOK3 interacts with AAK1 (BioGRID) [PMID 28718761]; AASS (BioGRID) [PMID 28718761]; ABCB7 (BioGRID) [PMID 28718761]; ABI2 (BioGRID) [PMID 28718761]; ACACA (BioGRID) [PMID 28718761]; ACACB (BioGRID) [PMID 28718761]; ACOT9 (BioGRID) [PMID 28718761]; ACTG1 (BioGRID) [PMID 28718761]; AFTPH (BioGRID) [PMID 28718761]; AGBL4 (BioGRID) [PMID 33961781]; AKTIP (IntAct/BioGRID/HPRD) [PMID 18799622, 23414517, 26186194, 28514442, 28718761, 32073997 and 1 more]; ALMS1 (BioGRID) [PMID 28718761]; ANKRD22 (BioGRID) [PMID 33961781]; ANKRD28 (BioGRID) [PMID 28718761]; ANKRD52 (BioGRID) [PMID 28718761]; AP4E1 (IntAct/BioGRID) [PMID 32073997]; APC (BioGRID) [PMID 28718761]; ARHGEF10 (BioGRID) [PMID 33961781]; ARHGEF11 (BioGRID) [PMID 28718761]; ATG2A (BioGRID) [PMID 28718761]; BACH2 (BioGRID) [PMID 28718761]; BCCIP (BioGRID) [PMID 28718761]; BCR (BioGRID) [PMID 28718761]; BRPF1 (BioGRID) [PMID 28718761]; BSDC1 (BioGRID) [PMID 28718761].
HOOK3 interacts with CAPZA1 (BioGRID) [PMID 28718761]; CAPZB (BioGRID) [PMID 28718761]; CC2D1A (BioGRID) [PMID 28718761]; CCDC8 (BioGRID) [PMID 24711643]; CCDC88A (BioGRID) [PMID 28718761]; CD40 (BioGRID) [PMID 33961781]; CDC16 (IntAct/BioGRID) [PMID 28514442, 33961781]; CEP170 (IntAct) [PMID 35709258]; CEP192 (BioGRID) [PMID 28718761]; CEP55 (BioGRID) [PMID 28718761]; CEP63 (IntAct/BioGRID) [PMID 26638075]; CEP97 (BioGRID) [PMID 28718761]; CFTR (IntAct) [PMID 36012204]; CGN (BioGRID) [PMID 28718761]; CLIP1 (BioGRID) [PMID 35271311]; COBL (BioGRID) [PMID 28718761]; COMTD1 (IntAct/BioGRID) [PMID 26186194, 28514442, 33961781]; CORO1B (BioGRID) [PMID 28718761]; CP (BioGRID) [PMID 28718761]; CPD (BioGRID) [PMID 28718761]; CRELD2 (BioGRID) [PMID 35831314]; CSDE1 (BioGRID) [PMID 29395067]; CTIF (IntAct/BioGRID) [PMID 29395067, 32296183]; CUL3 (IntAct/BioGRID) [PMID 21145461]; DCTN1 (BioGRID) [PMID 28718761].
HOOK3 interacts with DLD (BioGRID) [PMID 28718761]; DLG5 (BioGRID) [PMID 28718761]; DUSP16 (BioGRID) [PMID 33961781]; DUSP3 (BioGRID) [PMID 27432908]; DVL2 (BioGRID) [PMID 28718761]; DYNC1H1 (BioGRID) [PMID 28718761]; DYNC1I2 (BioGRID) [PMID 28718761]; DYNC1LI1 (BioGRID) [PMID 28718761, 35271311]; DYNC1LI2 (BioGRID) [PMID 28718761]; EBAG9 (BioGRID) [PMID 34079125]; EIF4ENIF1 (BioGRID) [PMID 34133714]; FAM120A (BioGRID) [PMID 28718761]; FAM91A1 (BioGRID) [PMID 28718761]; FAM9C (BioGRID) [PMID 33961781]; FEM1A (BioGRID) [PMID 33961781]; FHIP1A (IntAct/BioGRID) [PMID 28514442, 28718761, 33961781, 34882091]; FHIP1B (IntAct/BioGRID/HPRD) [PMID 18799622, 28514442, 28718761, 32073997, 33961781, 34882091]; FHIP2A (IntAct/BioGRID) [PMID 28718761, 34882091]; FHIP2B (IntAct/BioGRID) [PMID 28718761, 34882091]; FNTB (IntAct/BioGRID) [PMID 26186194, 28514442, 33961781]; FTL (BioGRID) [PMID 33961781]; GAPVD1 (BioGRID) [PMID 28718761]; GCSH (BioGRID) [PMID 35831314]; GFAP (BioGRID) [PMID 33961781]; GFPT1 (BioGRID) [PMID 28718761].
HOOK3 interacts with GOLGA5 (BioGRID) [PMID 28718761]; GPATCH1 (BioGRID) [PMID 28718761]; GPR17 (BioGRID) [PMID 33961781]; HAP1 (BioGRID) [PMID 33961781]; HAUS5 (BioGRID) [PMID 28718761]; HBS1L (BioGRID) [PMID 28718761]; HLCS (BioGRID) [PMID 28718761]; HNF4A (BIND) [PMID 14988562]; HNRNPH1 (BioGRID) [PMID 28718761]; HOOK1 (IntAct/BioGRID/HPRD) [PMID 18799622, 28514442, 28718761, 32073997, 32296183, 33961781 and 1 more]; HOOK2 (IntAct/BioGRID/HPRD) [PMID 18799622, 34882091]; HSPA8 (BioGRID) [PMID 32687490]; HYOU1 (BioGRID) [PMID 28718761]; IARS2 (BioGRID) [PMID 28718761]; IFT27 (BioGRID) [PMID 28718761]; IFT57 (IntAct/BioGRID) [PMID 26186194, 28514442, 33961781]; IGF2R (BioGRID) [PMID 28718761]; ITGA8 (BioGRID) [PMID 33961781]; KIAA0319L (BioGRID) [PMID 28718761]; KIF1B (BioGRID) [PMID 28718761, 29395067]; KIF1C (IntAct/BioGRID) [PMID 28718761, 31217419, 33961781, 36931259]; KIF5B (BioGRID) [PMID 28718761]; KLC2 (BioGRID) [PMID 28718761]; KLC4 (BioGRID) [PMID 28718761]; KLHL10 (IntAct/BioGRID) [PMID 28514442, 33961781].
HOOK3 interacts with KLHL20 (IntAct/BioGRID) [PMID 28514442]; KRI1 (BioGRID) [PMID 28718761]; KRT13 (IntAct/BioGRID) [PMID 32296183]; KRT19 (BioGRID) [PMID 28718761]; KRT27 (IntAct/BioGRID) [PMID 32296183, 33961781]; KRT31 (BioGRID) [PMID 33961781]; KRT34 (BioGRID) [PMID 33961781]; KRT37 (BioGRID) [PMID 33961781]; LCTL (BioGRID) [PMID 33961781]; LTV1 (BioGRID) [PMID 28718761]; LUZP1 (BioGRID) [PMID 28718761]; MAGEA8 (BioGRID) [PMID 33961781]; MAP7D3 (BioGRID) [PMID 28718761]; MAPRE1 (BioGRID) [PMID 35271311]; MAPT (BioGRID) [PMID 25799409]; MCCC1 (BioGRID) [PMID 28718761]; MCM5 (BioGRID) [PMID 28718761]; MEOX2 (BioGRID) [PMID 32296183]; MRE11 (BioGRID) [PMID 26344197]; MSR1 (IntAct) [PMID 17237231]; MTHFD1L (BioGRID) [PMID 28718761]; MTMR4 (IntAct/BioGRID) [PMID 28514442, 33961781]; MTPAP (BioGRID) [PMID 28718761]; MYH10 (BioGRID) [PMID 28718761]; MYL6 (BioGRID) [PMID 28718761].
HOOK3 interacts with MYO6 (IntAct/BioGRID) [PMID 29467281]; NAP1L1 (BioGRID) [PMID 28718761]; NAP1L4 (BioGRID) [PMID 28718761]; NBN (BioGRID) [PMID 28718761]; NCAPH2 (IntAct/BioGRID) [PMID 28514442, 33961781]; NFKB1 (BioGRID) [PMID 28718761]; NTRK1 (BioGRID) [PMID 25921289]; NUBP1 (BioGRID) [PMID 33961781]; OSBPL3 (BioGRID) [PMID 28718761]; PATL1 (BioGRID) [PMID 28718761]; PC (BioGRID) [PMID 28718761]; PCCA (BioGRID) [PMID 28718761]; PCCB (BioGRID) [PMID 28718761]; PCM1 (BioGRID) [PMID 28718761]; PCNA (BioGRID) [PMID 28718761]; PHF8 (BioGRID) [PMID 28718761]; PIPSL (BioGRID) [PMID 33961781]; PLEC (BioGRID) [PMID 28718761]; PNMA5 (IntAct/BioGRID) [PMID 32296183]; PPARD (BioGRID) [PMID 33961781]; PPFIA1 (BioGRID) [PMID 35831314]; PPP6C (BioGRID) [PMID 28718761]; PPP6R2 (BioGRID) [PMID 28718761]; PPP6R3 (BioGRID) [PMID 28718761]; RAB21 (BioGRID) [PMID 28718761].
HOOK3 interacts with RAD50 (BioGRID) [PMID 28718761]; RALBP1 (IntAct/BioGRID) [PMID 28514442, 33961781]; RBM14 (BioGRID) [PMID 28718761]; RCN2 (BioGRID) [PMID 28718761]; RELA (BioGRID) [PMID 28718761]; RET (BioGRID) [PMID 28718761]; RUBCN (BioGRID) [PMID 33961781]; SCFD1 (BioGRID) [PMID 22939629]; SDF4 (BioGRID) [PMID 33961781]; SIPA1L3 (BioGRID) [PMID 28718761]; SKAP1 (BioGRID) [PMID 33961781]; SNX2 (BioGRID) [PMID 28718761]; SPAG5 (BioGRID) [PMID 28718761]; SSX2IP (IntAct/BioGRID) [PMID 26638075, 28718761]; ST3GAL6 (HPRD) [PMID 18799622]; STRN (BioGRID) [PMID 28718761]; SYCE1 (BioGRID) [PMID 33961781]; SYCE3 (IntAct/BioGRID) [PMID 28514442, 33961781]; SYNRG (BioGRID) [PMID 28718761]; TBC1D23 (BioGRID) [PMID 28718761]; TBKBP1 (BioGRID) [PMID 28718761]; TGOLN2 (IntAct/BioGRID) [PMID 29568061]; TJP1 (BioGRID) [PMID 28718761]; TJP2 (BioGRID) [PMID 28718761]; TMEM74 (BioGRID) [PMID 33961781].
HOOK3 interacts with TNFSF13B (IntAct/BioGRID) [PMID 26186194, 28514442, 30833792, 33961781]; TP53 (BioGRID) [PMID 32807901]; TPD52L2 (BioGRID) [PMID 28718761]; TPM3 (BioGRID) [PMID 28718761]; TRIM52 (BioGRID) [PMID 33961781]; TRIM67 (BioGRID) [PMID 36215168]; TUBB2B (BioGRID) [PMID 28718761]; TUBB4B (BioGRID) [PMID 35271311]; VPS11 (BioGRID) [PMID 35831314]; VPS16 (BioGRID/HPRD) [PMID 18799622]; VPS18 (BioGRID) [PMID 35831314]; VPS33A (BioGRID) [PMID 35831314]; VPS41 (BioGRID) [PMID 18799622]; VPS45 (BioGRID) [PMID 28718761]; WASF2 (BioGRID) [PMID 28718761]; WASHC2A (BioGRID) [PMID 28718761]; WASHC2C (BioGRID) [PMID 28718761]; WASHC5 (BioGRID) [PMID 28718761]; WASL (BioGRID) [PMID 35831314]; WDR11 (BioGRID) [PMID 28718761]; WDR62 (BioGRID) [PMID 28718761]; WDR83 (BioGRID) [PMID 28718761]; WHAMMP3 (BioGRID) [PMID 33961781]; YWHAB (BioGRID) [PMID 35271311]; YWHAQ (BioGRID) [PMID 28718761].
HOOK3 interacts with ZC3H7A (BioGRID) [PMID 28718761]; ZC4H2 (IntAct/BioGRID) [PMID 26186194, 28514442, 33961781]; ZNF326 (BioGRID) [PMID 28718761]; ZRANB1 (BioGRID) [PMID 35944360].
HOOK3 is in a complex with AKTIP (IntAct/CORUM) [PMID 14681455, 18799622, 32073997, 34882091]; FHIP1A (IntAct) [PMID 14681455, 32073997, 34882091]; FHIP1B (IntAct/CORUM) [PMID 14681455, 18799622, 32073997, 34882091]; HOOK1 (IntAct/CORUM) [PMID 14681455, 18799622, 32073997, 34882091]; HOOK2 (IntAct/CORUM) [PMID 14681455, 18799622, 32073997, 34882091]; VPS16 (CORUM) [PMID 18799622]; VPS41 (CORUM) [PMID 18799622].